# L-homocysteine catabolic process

Organism: Sus scrofa
Source: Gene Ontology annotations
Aspect: biological process
Evidence codes: IBA biological aspect of ancestor; IEA electronic annotation

The chemical reactions and pathways resulting in the breakdown of L-homocysteine, the amino acid alpha-amino-gamma-mercaptobutanoic acid.

Genes annotated directly (3):
- BLMH (bleomycin hydrolase): involved in, IBA
- CBS (cystathionine beta-synthase): involved in, IEA
- MTRR (5-methyltetrahydrofolate-homocysteine methyltransferase reductase): involved in, IEA

Identifier: GO:0043418
Synonyms: homocysteine breakdown; homocysteine catabolism; homocysteine degradation
Parent terms: is a sulfur amino acid catabolic process; is a amino acid catabolic process; is a homocysteine metabolic process; is a non-proteinogenic amino acid catabolic process
